Organism: Mus musculus
Source: Gene Ontology annotations
Aspect: biological process
Evidence codes: IDA direct assay; IEA electronic annotation; IEP expression pattern; IMP mutant phenotype; ISO sequence orthology

Genes annotated directly (11):
- Plxnc1 (plexin C1): involved in, IDA (occurs in cerebellar climbing fiber to Purkinje cell synapse) PMID:24831527; IMP (occurs in cerebellar climbing fiber to Purkinje cell synapse) PMID:24831527
- Epha4 (Eph receptor A4): involved in, ISO; IEA
- Adgrb3 (adhesion G protein-coupled receptor B3): involved in, IDA (occurs in cerebellar climbing fiber to Purkinje cell synapse) PMID:25611509; IMP (occurs in cerebellar climbing fiber to Purkinje cell synapse) PMID:25611509
- Itgb1 (integrin beta 1 (fibronectin receptor beta)): involved in, IDA (occurs in cerebellar climbing fiber to Purkinje cell synapse) PMID:24831527; IMP (occurs in cerebellar climbing fiber to Purkinje cell synapse) PMID:24831527
- Ngef (neuronal guanine nucleotide exchange factor): involved in, IDA (occurs in glutamatergic synapse; occurs in hippocampal formation) PMID:17143272; IEP (occurs in glutamatergic synapse; occurs in hippocampal formation) PMID:17143272; IMP (occurs in glutamatergic synapse; occurs in hippocampal formation) PMID:17143272
- C1ql1 (complement component 1, q subcomponent-like 1): involved in, IDA (occurs in cerebellar climbing fiber to Purkinje cell synapse) PMID:25611509; IMP (occurs in cerebellar climbing fiber to Purkinje cell synapse) PMID:25611509
- Cdk5 (cyclin dependent kinase 5): involved in, ISO
- Adgrg1 (adhesion G protein-coupled receptor G1): involved in, IDA PMID:32452062
- Cd47 (CD47 antigen (Rh-related antigen, integrin-associated signal transducer)): involved in, IDA (occurs in glutamatergic synapse; occurs in retina) PMID:30308165; IDA (occurs in glutamatergic synapse; occurs in dorsal plus ventral thalamus) PMID:30308165; IEP (occurs in glutamatergic synapse; occurs in retina) PMID:30308165; IEP (occurs in glutamatergic synapse; occurs in dorsal plus ventral thalamus) PMID:30308165; 2 more
- Vangl2 (VANGL planar cell polarity 2): involved in, IDA (occurs in hippocampal formation) PMID:34407949; IMP (occurs in hippocampal formation) PMID:34407949
- Sarm1 (sterile alpha and HEAT/Armadillo motif containing 1): involved in, IDA (occurs in neuromuscular junction) PMID:22678360; IMP (occurs in neuromuscular junction) PMID:22678360

Further genes annotated to more specific terms (2):
Kcnk13 Trem2

GO term: regulation of synapse pruning
Any process that modulates the frequency, rate or extent of synapse pruning.
Identifier: GO:1905806
Synonyms: regulation of synapse clearance; regulation of synapse disassembly; regulation of synapse elimination; regulation of synapse removal
Parent terms: is a regulation of synapse organization
Regulates: regulates synapse pruning
Child terms with annotated genes: positive regulation of synapse pruning (1); regulation of excitatory synapse pruning (1)
